# growth factor activity (GO:0008083)

Organism: Rattus norvegicus
Source: miEAA, GO Annotations indirect mature

microRNAs (22):
rno-let-7d-5p, rno-miR-1-3p, rno-miR-10b-5p, rno-miR-124-3p, rno-miR-133a-3p, rno-miR-133b-3p, rno-miR-134-5p, rno-miR-150-5p, rno-miR-203a-3p, rno-miR-206-3p, rno-miR-214-3p, rno-miR-26b-5p, rno-miR-29a-3p, rno-miR-29b-3p, rno-miR-30c-5p, rno-miR-320-3p, rno-miR-322-5p, rno-miR-331-3p, rno-miR-376b-5p, rno-miR-494-3p, rno-miR-99a-5p, rno-miR-9a-5p
